# mmu-miR-9-5p

Organism: Mus musculus
Source: Enrichr library miRTarBase 2017
Set type: experimentally supported targets of a microRNA
Resource: http://mirtarbase.mbc.nctu.edu.tw/

Genes (510):
Aatk, Abca1, Abcd1, Abcf1, Abhd10, Abr, Acer1, Acer3, Acly, Actn4, Actr1a, Adam10, Adam11, Adamts3, Adamts9, Adcy1, Adcy6, Adcyap1r1, Adgrl3, Agfg1, Ak4, Akt3, Aldh3a2, Ambra1, Amer1,
Amer2, Ank2, Ank3, Ankrd12, Ankrd40, Ankrd63, Antxr2, Ap1s2, Aqp4, Arhgap6, Arhgdia, Arid1a, Arid4a, Armcx2, Arpc1b, Arpp21, Asb7, Asxl3, Atf1, Atp1a2, Atp1b1, Atp2b3, ATP5J2-PTCD1, Atp6v0a1, Atp8a1,
AW554918, B3galt1, B4galnt1, B4galt1, B4galt5, Bbs1, Bche, Bcl2l11, Bcl6, Bclaf1, Bend6, Bmp2, Bptf, Bsn, C1ql3, C20ORF194, C5ORF51, Ca7, Caly, Camkk2, Camta1, Carm1, Cbln4, Ccdc6, Ccdc91,
Ccn2, Ccnf, Ccser2, Cd151, Cdan1, Cdc14b, Cdc73, Cdh10, Cdk13, Cds2, Cecr2, Celsr2, Chl1, Chpt1, Chst11, Chst15, Cib2, Clasp1, Clip1, Clock, Clp1, Clstn1, Cnnm2, Cnrip1, Cntn3,
Col4a1, Col4a2, Colec12, Cpeb2, Cplx2, Creb1, Creb3l2, Crebrf, Cspp1, Csrnp2, Ctdsp1, Ctdsp2, Ctnnb1, Cxcl12, Cxcr4, Cxxc5, Dact3, Dbt, Ddx17, Dhcr24, Diras2, Disp2, Dlg4, Dmtf1, Dnajb4,
Dnajc14, Dock9, Dram2, Dtna, Dusp6, Dzank1, Eaf1, Eef1d, Efnb2, Egr1, Eif1ax, Elfn2, Elmod2, Elmod3, Elovl2, Elovl5, Elovl6, Eml1, Eml5, En2, Epas1, Epm2aip1, Eps15, Erc2, Erg,
Erlin1, Esyt2, Exoc2, Fads2, Fam219a, Fam43a, Fam53c, Fam76a, Fbxl16, Fbxl17, Fbxw11, Fem1c, Flnb, Flt1, Flt3, Fmn1, Fmnl2, Fnip1, Fnip2, Foxg1, Foxk2, Foxn2, Foxo3, Foxp4, Frmd4a,
Fstl1, Furin, Fut9, Fxr1, Fyttd1, Gabra1, Gfap, Ggt7, Gjc3, Gm2a, Gnai1, Gon7, Gpr88, Gramd1b, Grhl1, Gria2, Gria4, Grin2b, Gtf3c4, Gucy1b1, Guk1, Gzf1, Hacl2, Hapln1, Hdac2,
Heatr5a, Hecw2, Hes1, Hipk1, HIST1H2BD, Hpcal4, Hs6st1, Igf2, Il1rap, Impa1, Ist1, Isyna1, Itga4, Itm2c, Jakmip2, Kalrn, Kcnc1, Kcnh5, Kcns2, KIAA0355, KIAA1549L, Kif21a, Kif5a, Kif5c, Klf7,
Klf8, Klhl21, Kmt2a, Ky, Lancl3, Larp4, Lfng, Lgi1, Lin28b, Lmbrd1, Lmbrd2, Lonrf2, Lrig2, Lrrc58, Lsamp, Lzts3, M6pr, Maea, Magt1, Man1a2, Map6, Mapk4, Mapt, Marchf6, Marchf8,
Mdga2, Mdk, Megf10, Megf9, Mindy2, Mkx, Mmd, Mmp16, MORC2, Mtmr4, Mycn, Myo10, Myo18a, Myo5a, Myo6, Nanos1, Narf, Ncor1, Ncor2, Ndrg2, Nedd4l, Nek9, Nelfb, Neto2, Nf1,
Nhsl1, Nkrf, Nmt2, Npc1, Npc2, Nptx1, Nr2c1, Nrarp, Nup50, Ocrl, Opcml, Opn3, P4ha2, Pacs2, Padi2, Paip2, Pank3, Paqr8, Pard6g, Pbrm1, Pcdh7, Pcdh8, Pcmtd2, Pdhx, Pds5b,
Pea15a, Pgrmc1, Phf24, Pik3cb, Pik3cd, Pikfyve, Pitpnc1, Plat, Plbd2, Pld3, Plscr3, Plxnb3, Pnma2, Polr3k, Ppm1l, Ppp1r13b, Ppp2r5d, Ppp3r1, Prkar2a, Prkcb, Prnp, Prom1, Prps2, Prrc2b, Prrg3,
Prrt3, Psd3, Psen1, Psme4, Ptbp2, Ptch1, Ptgds, Ptprd, Ptprg, Pxdn, Qtman, R3hdm1, Rab9b, Rad9b, Rap1b, Rapgef6, Rasa1, Rasd2, Rasgrp1, Rassf3, Rbfox1, Rbm24, Rbm27, Rcan2, Reep1,
Reep4, Reep5, Rela, Rflnb, Rfx7, Rgp1, Rgs7bp, Rictor, Rnf128, Rnf144a, Rnf19a, Rnf2, Rnf4, Ror2, Ror1, Rpgrip1l, Rptor, Rundc3b, Runx1, Sacm1l, Scamp1, Scd1, Scn2b, Scn3b, Scn8a, Scrn1,
Sec31a, Sel1l, Sema6d, Senp8, Serpini1, Sertm1, Sestd1, Sfrp1, Shank2, Shroom4, Sidt2, Sirt1, Slc10a2, Slc10a7, Slc12a5, Slc14a2, Slc16a7, Slc1a1, Slc24a2, Slc30a10, Slc30a7, Slc31a2, Slc33a1, Slc35g1, Slc38a7,
Slc6a6, Slc9a1, Smap2, Smarcd2, Smc2, Smyd1, Snap25, Snph, Snx25, Snx27, Soat1, Socs5, Sos1, Sox9, Specc1l, Sphkap, Spire1, Spred3, Sprn, Sptb, Srcin1, Srek1, Ssr1, St8sia3, Stam2,
Stat2, Stk11ip, Stmn1, Sufu, Sumf2, Surf6, Syap1, Sybu, Syne1, Syt11, Tacc1, Tanc2, Tbc1d22a, Tbc1d24, Tcaf1, Tef, Tenm4, Tgfbr2, Tgfbr3, Thrsp, Tlcd5, Tln2, Tmc7, Tmed8, Tmem109,
Tmem184b, Tmem248, Tmem40, Tmem65, Tnks, Tomm6, Tor1aip2, Traf3, Tram1, Trim25, Tsc1, Tspan31, Tspan7, Ttc14, Ttr, Ttyh2, Ttyh3, Tubgcp4, Ube3c, Ufl1, Unc13c, Unc5c, Unk, Usp46, Utp23,
Utrn, Uvssa, Vamp3, Vbp1, Vipr1, Vps37a, Wasf2, Wdr37, Wipf1, Wnk1, Wtip, Xxylt1, Ybx3, Zbed3, Zbtb24, Zbtb34, Zbtb41, Zcchc14, Zdhhc20, Zdhhc7, Zfand4, Zfhx3, Zfhx4, Zfp36l2, Zfp521,
Zfp704, Zic1, Zic3, Zkscan1, Zmat3, Zmynd8, ZNF275, ZNF282, Zzz3
